Organism: Xenopus tropicalis
Source: Alliance of Genome Resources disease annotations
Evidence codes: IEA electronic annotation

Associated genes (7):
- tubb4b (tubulin beta 4B class IVb): implicated via orthology, IEA based on TUB2 (Sce)
- tubb2b (tubulin beta 2B class IIb): implicated via orthology, IEA based on TUB2 (Sce)
- tubb1 (tubulin beta 1 class VI): implicated via orthology, IEA based on TUB2 (Sce)
- tubb6 (tubulin beta 6 class V): implicated via orthology, IEA based on TUB2 (Sce)
- tubb (tubulin beta class I): implicated via orthology, IEA based on TUB2 (Sce)
- tubb4a (tubulin beta 4A class IVa): implicated via orthology, IEA based on TUB2 (Sce)
- tubb3 (tubulin beta 3 class III): implicated via orthology, IEA based on TUB2 (Sce)

Further genes annotated to more specific terms (2):
LOC100488106, ppia

Disease: facial paralysis
Severe or complete loss of facial muscle motor function. This condition may result from central or peripheral lesions. Damage to CNS motor pathways from the cerebral cortex to the facial nuclei in the pons leads to facial weakness that generally spares the forehead muscles. FACIAL NERVE DISEASES generally results in generalized hemifacial weakness. NEUROMUSCULAR JUNCTION DISEASES and MUSCULAR DISEASES may also cause facial paralysis or paresis.
Identifier: DOID:13934
Synonyms: central facial paralyses; Central Facial Paralysis; facial palsies; Facial Palsy; Facial Paralyses, Peripheral; Facial Paresis
Parent terms: is a facial nerve disease; is a Paralysis
Child terms with annotated genes: congenital facial palsy with ptosis and velopharyngeal dysfunction (1); Bell's palsy (2)
